Gene set: translation preinitiation complex
Species: Homo sapiens
Database: Harmonizome dataset COMPARTMENTS Curated Protein Localization Evidence Scores
Description: A ribonucleoprotein complex that contains the small ribosomal subunit, a translation initiation ternary complex (i.e. an initiator tRNA, GTP, and an IF2 or eIF2 complex), and an mRNA. (Gene Ontology, GO_0070993)
Set type: cellular component
Association: protein-cellular component associations by integrating evidence from manual literature curation
Measurement: association by literature curation

Genes (15):
DHX29, EIF3E, EIF3B, EIF3A, EIF3M, EIF3L, EIF3K, EIF3J, EIF3I, EIF3H, EIF3CL, EIF3G, EIF3D, EIF3C, EIF3F
